oxidoreductase activity, acting on the CH-CH group of donors, with a flavin as acceptor
Escherichia coli K-12, Gene Ontology annotations

Catalysis of an oxidation-reduction (redox) reaction in which a CH-CH group acts as a hydrogen or electron donor and reduces a flavin.

Identifier: GO:0052890
Parent terms: is a oxidoreductase activity, acting on the CH-CH group of donors
Child terms with annotated genes: acyl-CoA dehydrogenase activity (4)
Aspect: molecular function
Evidence codes: IEA electronic annotation

Genes annotated directly (1):
- caiA (crotonobetainyl-CoA reductase): enables, IEA

Further genes annotated to more specific terms (3):
aidB fadE ydiO
